# Lipid Metabolism, Inborn Errors

Organism: Homo sapiens
Source: Harmonizome dataset HuGE Navigator Gene-Phenotype Associations
Set type: phenotype
Association: gene-phenotype associations by automated GWAS curation
Measurement: genetic association by text-mining

Genes (25):
ABCA1 ABCG8 ACADM ACADS APOA1 CETP CPT1A GLA HADHA LCAT LIPC LIPG LPL MCCC1 MTTP MYBPC3 MYH7 MYL3 PPARG SCARB1 SLC22A4 SLC22A5 TNNI3 TNNT2 UNC119B
